Organism: Danio rerio
Source: FishEnrichr library GO Biological Process 2018
Set type: genes annotated to a Gene Ontology biological process

Genes (16):
- loxl2b (lysyl oxidase like 2b)
- si:ch211-251p5
- dll4 (delta like canonical Notch ligand 4)
- cald1b (caldesmon 1b)
- robo4 (roundabout, axon guidance receptor, homolog 4 (Drosophila))
- sema3d (sema domain, immunoglobulin domain (Ig), short basic domain, secreted, (semaphorin) 3D)
- plekhg5b (pleckstrin homology domain containing, family G (with RhoGef domain) member 5b)
- hspg2 (heparan sulfate proteoglycan 2)
- amot (angiomotin)
- loxl2a (lysyl oxidase like 2a)
- rab13 (RAB13, member RAS oncogene family)
- sox32 (SRY-box transcription factor 32)
- acvrl1 (activin A receptor like type 1)
- plekhg5a (pleckstrin homology domain containing, family G (with RhoGef domain) member 5a)
- ptp4a3a (protein tyrosine phosphatase 4A3a)
- thsd7aa (thrombospondin, type I, domain containing 7Aa)

Gene list: endothelial cell migration (GO:0043542)
